# regulation of mitotic cell cycle (GO:0007346)

Organism: Rattus norvegicus
Source: miEAA, GO Annotations indirect mature

microRNAs (16):
rno-let-7a-5p, rno-miR-106b-5p, rno-miR-130b-3p, rno-miR-138-5p, rno-miR-140-5p, rno-miR-181a-5p, rno-miR-18a-5p, rno-miR-200a-3p, rno-miR-221-3p, rno-miR-222-3p, rno-miR-30a-5p, rno-miR-30b-5p, rno-miR-30c-5p, rno-miR-34a-5p, rno-miR-93-5p, rno-miR-9a-5p
